Gene list: Prostate_gland (part 4 of 6)
Species: Homo sapiens
Database: Enrichr library Jensen TISSUES
Set type: genes or proteins expressed in a tissue or cell type
Resource: http://tissues.jensenlab.org/

Genes, continued:
FAM221A, CENPBD1P, PKM, FOSB, SYMPK, HAPLN1, RAB38, SLCO2A1, SVOP, DMBX1, CALR, POFUT2, TASP1, WNT8B, RPL3L, C9orf152, PGLYRP4, MROH1, TMUB2, POM121C, ETV6, ARMC5, SKI, SSMEM1, UBE2D2,
ACTL7A, CRB2, TNFAIP8, SPICE1, RBM39, ZNF598, BLTP2, P2RX6, NVL, ARHGAP39, WASHC3, GAL3ST4, RASA2, TOB1, OXA1L, KPNA2, KIF9, MYLK, RBL1, SNRPD2, MSRA, TFAP2D, VTA1, CGAS, ALDH9A1,
TLR7, UBE3C, SRP72, SNRNP27, OPN1SW, APOBEC3G, TSPAN5, CRYZL1, SLX4IP, PURB, CENPE, EPS15, FHL2, SEC24B, SELPLG, EPB41L4B, RPS26, MLH1, SPAG9, COPS8, SHE, VPS51, RNGTT, SPAG7, DSTN,
DTX4, DNASE2B, CYSLTR2, HOXC5, PLEKHM3, KCTD12, AOX1, UBE2Q2, MAP6D1, EIF3K, NCOA5, FBL, FAM13A, GXYLT2, ZBED1, GALNT16, H2BC5, KRT10, FMOD, SEMA3F, LDAH, FAM86C1P, KCTD17, HABP4, BCL2L15,
VPS52, VAMP8, DUSP29, CEP20, ARIH1, DHX38, HNRNPUL1, PCGF6, PTEN, DOP1A, GPR146, TSPOAP1, IL10RA, SFMBT2, HHATL, ZNF529, AP4B1, SCML1, MSH5, TMEM147, TMEM119, NCAN, CCNQ, AFP, AC002321,
NISCH, SLC6A8, PSMA3, ACKR3, TFPT, FLI1, BCAM, TRAPPC11, LETMD1, ZNF444, TBX2, FLT1, ARHGAP20, SPATA21, HDAC8, FANCA, ZNF561, RBM15, PVR, TASOR, RPS27A, CRYL1, PHB2, USP36, TNPO1,
IRAK3, LAMA3, VSIG10, VAMP5, GOLGA8K, GNRHR2, THBS1, ZNF23, MRPL55, GPR135, CACNA1E, AQP3, TTC5, CT45A1, ELOF1, GCLC, SLC44A5, NDUFB7, KIF20A, FAM27B, C19orf47, SDHAF3, CCZ1B, OGG1, BAD,
SIRT1, UCP3, MADD, PABPN1, H2BC9, TEDC1, RNF20, ZSCAN18, LAG3, VPS36, TYW3, RINT1, FRMPD3, TDRD3, STRA6, GABRG1, WDR53, CARINH, PSMB6, LDB1, RAB1B, CIB1, DPEP1, GPR139, FAM50B,
PDS5B, CRIM1, PHC3, RPS17, ZNF710, PDSS2, BYSL, LTBR, ELANE, VPS37A, KRT27, EPGN, KIF26A, SLC25A22, PLEKHH1, GIPC1, ZNF385B, NEDD1, ALG9, ACTG1, LAPTM5, ACAP1, CCDC81, RETREG1, CAPN2,
FSCN1, KRTAP3-2, IKBKG, FXYD7, TBCB, ZNF230, LRRC37B, KDM4E, DLG4, MGAT4A, USP11, MAPK14, SYT9, HM13, RPH3A, TPPP3, LCA5, IGFBP7, NAIF1, RALGAPA1, MARCO, MAGEH1, ENTR1, CENPO, SNRPA1,
NTNG1, HMGN2, OTOP1, IGLON5, RSRC2, RNF208, PSCA, ZDHHC14, CALY, TSR1, PPP1R3G, FOXA2, ALDH6A1, BAG1, GPKOW, TLDC2, CDC42BPA, CLMB, CLCN4, CTCFL, AP1AR, C18orf32, ESRP1, DDX49, TBCD,
MYH9, PAXBP1, RAPGEF4, ABCG1, ITGAD, MDP1, STXBP3, ADAMDEC1, DAP, SYTL3, IL36A, TFF1, IGFN1, NNAT, IFT52, MYO18A, GADD45B, TFAM, ARSD, NR2C1, BAK1, PPP2R2D, DUSP22, NSMAF, C9orf85,
ING2, MAP3K4, GLDC, FFAR2, F6X152, ELOVL4, PCGF5, PHETA2, VIPAS39, BST1, TEK, RAC1, DHPS, YPEL1, NBAS, POSTN, ZNF763, C15orf40, PARK7, KDELR1, CHMP4C, RIPPLY3, TFE3, DYRK3, PDE1C,
PIAS3, XYLB, RNASEL, ZNF691, H3BQZ7, RFWD3, ROR1, ISG15, DOCK8-AS1, BET1, RCOR3, VWA8, GHR, TAL1, HNRNPF, ZNF468, RDH14, OR5L1, ZNF668, PGLYRP2, UTP14C, MGME1, ZNF107, AFM, GNA13,
TERF2, EPHB2, LAMB4, SLC31A2, ERAP1, SLC12A2, GARIN4, ATP2A3, GBP7, LPA, RAMP1, CLRN2, TXNDC16, CCDC138, POLR3H, MMEL1, NUP43, IAH1, HELT, SLF2, RASSF1, PIGL, PEX26, DBNDD2, RBPJ,
MICOS13, Q9P1G6, THOC6, ANXA7, CFAP141, PEG10, CCR9, PIGN, IGSF21, POLR2I, SNAPC2, PRSS37, MPZL1, CHRM1, NEMP2, LINC03124, GAS1, SLC23A3, HEBP2, CPD, WDR91, ROCK2, NFAT5, PRTN3, PKDCC,
ACP2, SP2, C5orf22, TMEM156, MED11, PRKCE, ACTR5, CNKSR3, GSTA3, PTPN14, ANKAR, GSTA1, RXFP1, ST6GAL2, ADAMTS12, SOCS2, SULT1B1, EMC8, ETV4, PAQR6, EPHA10, AHCYL1, SHANK2, BHMT2, GADD45G,
DHX29, AMPH, ATP5MC1, MT3, DVL2, PCDHB7, CPT2, RPN1, BMAL1, ELK1, RPL9, PRKCD, ZNF414, METAP1D, TRMT10C, ITGB2, APPL2, CAMK2A, BRD2, PVRIG, SRCIN1, COL6A3, TMEM106C, DYNLRB1, PHB1,
RNF180, H2AC1, SIX5, DGCR6L, XXYLT1, FANCM, GRAMD2A, CARF, ZCCHC24, USP17L21, PTPRN2, XTBD1, FCRL2, TECPR1, CACHD1, BRD3, JAZF1, IPO13, RPAIN, PLSCR1, ISM2, APOD, NFRKB, IMPACT, KCNJ12,
TMEM47, COX20, ARL11, PPP1R3A, TMEM184B, KLHDC8B, LSP1, KRT74, CCKBR, INPP1, P2RY11, HOXB2, KPNA7, ATXN3, MYORG, PCNX3, RASA3, VRTN, NFKBIE, CBLN3, OXSR1, SUMO1, CDK9, ASB1, NSUN5,
MKX, NMB, SDK1, AHNAK2, SLC23A1, FLII, BZW1, GTF2A2, HGS, PSME3, ADGRE5, RO60, FEM1A, TMEM252, ISY1, H1-10, SLC4A2, SNAI3, CCDC91, EEF2, MED7, TMEM53, ZNF790, FAM3C, FOXP4,
COL14A1, MEI1, COA4, RHEBL1, PLEKHA3, NTRK2, ATP6V0A4, TIMD4, DNAH8, WDR1, NUDT13, UBXN11, GTF3C4, REDIC1, ARL6IP4, SIGLEC7, TMEM120B, LACC1, SMG8, FABP1, DIPK1A, SLC27A6, PRSS1, HOXC8, POLR2D,
MLF2, PNPLA4, ZNF530, ZNHIT6, TBCEL, UBE2L6, GLB1L, TMEM121, LRRC8C, CAMK1, CCDC149, RPS3, IGF2BP2, SHOC1, USP37, PEAK3, DAPK2, RFX7, GTF2A1L, IMPA2, LIPF, RANBP2, CA14, HAL, GPR137,
KBTBD11, PNOC, ARRDC1-AS1, HEMK2, NBPF15, APCDD1, INSRR, SIRT3, MAGEB18, DDX59, CDCA4, LIPI, RCBTB1, CNTN1, OR4M2, MS4A2, GEMIN4, MTMR3, VNN1, RPAP1, MMP17, OLFM2, NOA1, CSDC2, MAP3K7CL,
LSM1, PRRT2, MAX, SNAP23, DNAJC17, NHSL1, CCDC186, SPMIP8, ELMO3, GSTM3, PLEKHG1, RGS22, PWWP3B, BAIAP3, GOLGB1, BBLN, SAMD9L, CDH11, GZF1, NME9, CMTR1, LILRB4, PGM5, LY6G5B, NPEPPS,
KRT85, RBM5, PRKRA, FAM168B, CDH23, NME6, PHF11, ANO1, STXBP2, CFAP161, SNTB1, CFHR3, KRT40, ZSWIM5, NDUFS6, ZNF593, LOC100134091, TMEM88, RNASE3, CREM, VTI1A, ZNF804A, AGL, CDH7, COL1A2,
CLTA, RPRML, DUSP8, RELA, POP4, MLXIP, LAPTM4B, PPFIA2, BAP1, ZNF461, POC1A, EPCIP-AS1, RPL4, C1orf116, SLC38A10, ADPRHL1, ACP7, FAM216A, DSG4, C14orf119, NOP10, RIMBP2, NDP, SLC1A5, GPC2,
HMGCL, PNPLA8, METTL17, PJA2, KLHL18, GATAD2A, TRPT1, COMMD1, FBXO46, PLAAT3, AHSA2P, RTL3, ATF7, FAM220A, H1-1, SFXN4, RRS1, OSBP2, ELL, PHF21A, CKS1B, CCDC25, SPRING1, TRPM4, ANKRD24,
TTLL9, PIGF, MDH1B, GEMIN2, GEMIN5, POC5, NSUN3, ZBED8, U2AF2, RSRC1, TNRC6C, ORAI2, SEPTIN2, ZMYM4, CADM4, PPDPF, ZNF254, MIA2, ABAT, DPY30, CATSPERT, PBK, ST6GALNAC6, PSKH1, PANX2,
SPDYC, TM9SF2, IFIH1, GUF1, NMNAT2, WDR46, CCBE1, PPP1R3B, RAPGEF3, PPM1K, TOM1L2, RABAC1, PLEKHG4B, SLC52A3, RTKN2, FGD1, ATP10D, CHERP, ZNF333, SLC15A5, DPH5, NDUFS5, TMEM63B, SMN1, TTLL8,
KLHDC9, MYBPC3, KIAA0232, TCEA3, CHST11, MRPS17, MKRN2, SEL1L, HSD11B2, EML4, TRIM2, CIP2A, EMC3, SPATA31H1, ZC4H2, C5orf15, PRR13, DTX1, PNISR, HOXC10, ZNF707, GGH, TMEM260, VAMP4, RUNX3,
GGPS1, DUSP12, DAGLB, PRXL2C, AIF1L, HGH1, RNF168, PSMD10, GPR22, FIG4, PTPN7, PALM, UNC93A, PPRC1, SRRM5, SLC52A1, SYCP2L, CCDC73, REEP1, GINM1, CD55, SERPINB6, SHH, C19orf48P, THNSL1,
CNPY1, TLN2, SEMA6B, GYG1, AP1G2, C1orf159, RBM43, CERS6, MORN3, DDX19B, CNOT6, TEX261, KPNA4, PLK3, PPP2R5A, FAM228B, KANSL2, SLC9A8, ITGA3, EPHA5, CPLANE2, SCAMP2, SKA3, FP15737, RTP5,
THOC1, PCK2, GLYCTK, FNTA, PMEPA1, REL, TMTC4, PLCB1, RUVBL1, OIT3, LARP1B, VPS33A, TMF1, USP14, LYPD4, SLC25A34, TIAM2, TMEM220, MAPK1, SP5, LGI3, TLCD3A, DYNC2I1, BRME1, CT45A5,
MAPK8, TMEM218, ZSWIM2, DYNC1LI2, TCF7L2, RNF141, ZNF554, C16orf78, SUMF2, LTAP1, WHRN, SSR3, PKN1, IFNB1, UPK1A, ARL17B, AGO3, ABHD18, QSOX2, AGTR1, HSPA1L, CABCOCO1, BCL2L1, TMEM184C, HCFC1R1,
IL18R1, SAMHD1, TRAF4, ASL, WASHC5, SAP30BP, LDB3, C16orf86, UTP4, RNF139, NXNL1, SERPINA7, BMP1, FBXL2, GARIN2, PRAG1, MEN1, SLC7A6, PRKD1, CFAP52, SP9, NLE1, NOC4L, RAPSN, AMN1,
LOC100653515, CIRBP, IFNG, ADAM22, SERP1, LIMS1, TMPRSS11E, ZPR1, KIF22, BLM, CCNJL, CACNA2D3, TRMT112, RASA1, DACT3, SULT2A1, CTHRC1, DHDDS, KIAA1143, PSMG4, FITM1, GLE1, TRIM36, ATP5PO, TRIP10,
DHX30, RNF212, BRAT1, KIF5C, FRA10AC1, CIAPIN1, DPP9, PMCH, SLC29A4, SEC23B, C1R, MYRF, PLIN4, PARP12, ZNF660, PDXDC1, ABCC9, STUM, CHST3, FHOD3, CERK, NECAP1, CD164, ABCA6, IL34,
C6orf62, YOD1, KRT28, CKAP2, DNAH7, RNF150, TPGS2, COX19, PYGO1, LOC100652824, RYK, TRMU, FIGNL1, IQCC, ZNF385D, TLK1, IVNS1ABP, NCAPD3, ABCA12, SLC22A14, DCX, DNAH9, MID2, PJVK, KDM3A,
SAC3D1, ERH, RHOB, XIRP2, VEGFD, CATSPERB, HAT1, FOSL2, FABP4, ZNF408, ST3GAL6, RBPMS2, KIAA1191, C1QBP, TNK1, CS, NEDD8, KRT84, TBC1D9B, TMEM87A, OCEL1, PBRM1, TMSB10, MROH2A, PRTG,
CBFB, USP44, B4DLE8, SAA4, NFASC, CXCL1, ATIC, TMEM167B, TMEM231, SNRNP35, AK8, JPT1, NTHL1, TOMM7, GPR173, GJD3, MGA, AGPAT1, SLC6A7, MTMR11, ACY1, DCBLD1, TSPEAR, ETFRF1, C1QL2,
CHIT1, TGDS, PRR30, TLE2, GTF2H2C, DDIT4L, TCAP, ZC3HC1, VEZT, TYMP, MED13, PKP3, S100A6, HHAT, MMS22L, GAPVD1, MAP1LC3B, NABP1, TAF11, ADGRL3, DRAM2, OTUD3, ZNF425, HRH4, DNAH3,
ELK4, PYHIN1, KDM2A, KCNJ1, SLC16A1, DYNC2I2, PAF1, PDCD4, MSANTD2, MMP28, FAM117B, WDR88, TAFAZZIN, DCAF12L1, THAP9, MARCHF10, SLC60A1, ANGPTL1, WASHC4, KCNIP3, ANKS3, KHDC4, ECD, FAM120C, GTF2H4,
ZNF189, TMEM39B, SLC25A13, CDNF, WDR59, ACTR3B, LAYN, BPIFB2, SOCS1, ZNF451, IFNGR2, CILP, SAXO2, SLC35A3, MICU1, CYB5D2, GAPT, BATF, ST8SIA1, TSSK4, GOLGA6D, KIF3C, PDYN, LAMTOR4, RNF114,
SERPIND1, SIRPD, IBA57, CFL1, CALCOCO2, CNBD1, CCDC9B, ZNF600, GATAD1, ZNF699, H2AC19, CPNE3, USP12, ZNF490, ABCA1, ABHD12, C3orf52, MSL3, MRPL23, CD151, CSRP1, TELO2, MSI1, P2RY10, DIRAS3,
PSTK, TIMM44, HSPD1, YARS2, PHF19, ATG7, MALT1, RIN2, PIN1, ZNF100, DSN1, FANCL, RASL11A, C10orf88, LAMTOR3, COCH, ORMDL3, CDHR4, SH3BP1, ADAD1, CADPS, GPN3, SBNO1, LRSAM1, SNAP47,
YI025, BATF2, NDUFA8, SCAPER, SUFU, SMURF2, MR1, H3-4, SLC16A7, TRPC1, ZMYND11, PPCDC, RAD21L1, FNDC1, ANGEL2, C6orf47, IZUMO2, MGLL, UPF3B, COL24A1, PTPRG, ZNF197, MINAR1, CACNB4, PTPRCAP,
ZNRD2, SPAG1, TERF2IP, GPR155, SF3A2, TGFBRAP1, CSMD2, MLF1, IL1RAPL2, WAS, SST, RNF146, PTPN21, VWCE, RAB9B, UQCC3, UAP1L1, PPFIA4, METTL21C, IFITM5, NUDT14, PARP9, DYNC2H1, ALOX12, S100A12,
FBXW10, RUFY1, SOD1, TAF1, GMIP, ZNF623, MYC, GINS3, CCDC140, RNF152, PDCD7, ATRIP, TAFA5, SAMSN1, OGFR, ACSL6, AGO2, SMU1, Q1AN28, DIO2, IL6ST, KIF20B, TJP1, RPLP1, LUC7L2,
PWP1, LPAR3, NMRK2, CLDN6, SAV1, MED14, LUC7L3, DNHD1, CCDC163, ZNF136, NKX2-2, SLC22A5, APC, CYB5R3, RRAGC, SELENOS, DCAF10, MAP4K4, MANBA, IDO1, GTF2A1, SUV39H1, PIAS2, DOCK1, HSD17B12,
TMEM62, ZNF644, ACACA, RPSA, TCN1, SLC1A1, HDGF, SLC75A1, TMEM263, SLC26A1, KDM4A, RFX2, GBGT1, SPINDOC, ZNF169, TUBG1, URB1, EPAS1, NAA40, DUSP1, SUGCT, NRGN, ADAMTS15, BIK, C16orf54,
NUP205, MLLT1, ZNF503, TMED10, CABP5, RUNDC3B, ZNG1B, PRKAG2, EPB41L5, ZNF792, DENND6A, SSUH2, ARHGAP23, SNRPN, ZNF606, MAOB, EIF3B, RTN2, RIMS4, RAD17, NRDC, LRRC37A2, STOML2, LCN8, ENDOD1,
SRARP, DCTN6, WASH4P, SREK1IP1, SSBP1, TRIM47, SWAP70, NIPSNAP3A, SRSF11, SYN1, SIRT7, CSNK1G1, RPAP2, MCC, ATP11AUN, MSANTD4, ABCC2, WDR82, IGIP, XYLT2, FXN, H2BC26, SASH3, DVL3, HACD3,
TDRP, LSM5, SRD5A1, SUSD4, DNAJA4, IL1A, ITGAV, POLR3F, TIMM17A, DMRTA2, SPECC1L, ABL1, ENTREP2, B4GALT3, CARMIL1, TYW5, DNAJC2, SLC25A12, EAF1, D2HGDH, FBXO9, MIDEAS, MRPS5, URB2, IKZF1,
NMT1, TMSB15A, YY1, SLC2A1, ENPP2, SLC3A1, ARHGAP9, ZNF276, GIGYF2, ZNF622, KLHDC2, COL9A3, LRRC37A, LRRC34, FRMD5, NHEJ1, UGT2B17, DNAJC13, ICAM3, KRABD5, SETD3, POLR2J, JAK2, HSD11B1, FAM193A,
SIGLECL1, AFG3L2, CCDC86, NAT10, DUSP3, WDR90, FDPS, EFL1, TIMMDC1, LONRF1, ZNF423, XRCC3, RAB3GAP2, NPRL3, ZNF229, B5MCZ7, CD300LG, CKMT2, ZNF133, ZBTB26, FAM131B, MMP25, ZNF555, DMPK, ADCY6,
DISP1, SLC25A32, FBXO45, GDPGP1, PCDH19, WDR36, RMDN2, RUNX2, ANKS1B, CRYBB3, ERRFI1, SLC27A2, ZBTB47, KNDC1, NDUFB9, RASD2, IFFO1, HLA-DQA1, PCDHB12, ODF2L, OSTN, TALDO1, POTEM, ZFHX3, LGSN,
KCNK3, LPGAT1, TMEM208, ANKRD6, SKIL, LRP12, C16orf96, CNTNAP4, AGAP4, SLC4A11, SMIM15, SH2D4A, FUNDC1, ELOVL5, NSG1, DNAJB6, SOWAHB, THG1L, CHFR, SLC30A4, MSX1, TARM1, OPN3, FCER2, CHRNA1,
IRF1, SOCS3, PHF13, YBEY, SUPT6H, BZW2, TGIF1, FASTK, PFDN6, TTLL2, CNTLN, SLC46A3, IFITM2, RGPD6, MST1, ARPIN, DIMT1, DTNA, NACA, SMNDC1, ADSL, LYSET, DENND3, LYSMD3, MGAT4B,
HSD17B6, TMEM68, SPAG4, C16orf46, PPP4R2, MARK4, YDJC, MEA1, TAP2, THY1, GPM6B, POU3F4, C11orf24, SACK1F, GK, FBRSL1, KNTC1, CASP14, NHP2, XPO6, A6NFM0, SARM1, CYSRT1, PRMT5, SLC17A9,
ZFYVE19, LTBP3, JAGN1, ZNF695, CENATAC, RBMS1, EXOC2, DEMA1, HLA-DPB1, ZNF879, GSPT1, NMUR1, PKD1L1-AS1, TAF9B, FAM117A, SRY, NLRP3, DEAF1, ALDH2, PDCD1, MAPK8IP2, ADK, STPG1, BLCAP, FMO5,
KLHL2, ATP2B3, ANGPT2, SMCO4, DDX42, ZNF607, DLK2, ZNF462, PPM1N, APPL1, TPRG1L, STRN4, SLC8B1, KLK1, GATA2, FMNL1, SLFN11, IFT20, PRSS3, TLR2, SPATA32, NBPF3, NSDHL, HCN4, EBF3,
L2HGDH, RAB41, MAGEA4, EPOR, SPSB1, DDN, ACSL1, DCAF1, NINJ1, NINL, CCDC88C, ETNK2, SDR42E2, MCHR1, BAALC, AZIN1, USH1C, TARBP1, ATP6V1A, VPS4B, PGAP1, GORAB, SIK1, PTRH2, LCNL1,
PDE12, NAA20, GADD45A, P2RY12, MOAP1, CEP104, NDRG3, RTL6, SLC39A9, RHPN1, NR2C2, LCT, DIABLO, SLURP1, BMP5, GLB1, TLR9, AIFM1, MSS51, ARFIP1, NDUFB1, LNPEP, DHFR2, FN3K, EPHB3,
NXPE2, KLK10, GPRC5A, TMEM131, CXorf58, GRIK3, ELMO1, ACOX2, TRMT61B, SPATA8, IGLL1, DNAJC3, ANKRD61, OR4M1, TCHP, FAF2, ZNF655, SCARA5, GARRE1, TMEM245, PDPN, CCM2L, PLEK2, RTL8A, LRMDA,
ZZEF1, SLX9, GCDH, TWIST1, GFER, MANBAL, ACLY, PIK3R3, MAPRE2, NLRP6, IL36B, FADD, CKAP5, DERA, MED30, KIF24, DEDD2, CELSR3, PEMT, ZYG11A, SUSD2, SOX18, CD2, GARIN1B, PPP3CB,
NUDT18, ZNF615, USF1, ZKSCAN2, P3H1, SLC6A18, IL2RB, VMA21, ZCWPW1, CNOT11, RRP12, KPNA3, PEX7, RPL5, LEO1, TMEM59, RPF1, CD207, CWC22, ATP8B4, ZKSCAN8, LMX1A, AP2B1, LOC100506127, ARFIP2,
MESD, EIF5B, DACT1, GPR107, FHIP1A, OTUD1, FYRD1, DOCK6, CD48, FAM167A, ZNF358, XYLT1, GALNT1, PTGS1, PKHD1, BSCL2, NCKAP5, STK32B, MAP7D3, AVEN, HIC1, PSMB5, DDT, PHF1, AXIN2,
IQUB, SYNPO2, NDUFA5, MXRA8, PGBD3, RLN3, MYLK4, B7WPI5, PMM2, ASNS, VPS9D1, SMIM14, TNIP3, GRM1, TAGAP, CDC42EP2, PBX4, PHOSPHO2, SPIN4, RNF149, PPP1R8, C12orf60, LRRC4C, XAB2, TVP23A,
ATP5MC2, CISH, GABRB1, ZCWPW2, CRPPA, RBFOX3, PUM1, TESPA1, MMP16, PIGO, PISD, AK3, CRK, DYDC1, CCDC57, CPLX1, RRP8, ZNF548, ARHGAP1, EVA1C, ALDH16A1, LRRC53, DPPA2, METTL23, CTTN,
CFAP126, RIGI, DACH2, PHF23, COL3A1, LZTFL1, HSPE1, SSX2IP, TEP1, SLC9C2, DLD, RGS10, CAPS, TP53RK, FANCI, VPS25, CBR1, MOXD1, CHST9, COMTD1, MBTPS1, TMEM150A, CDC7, NECAB1, TFAP4,
ZNF516, NDUFB5, SULT1A2, FSD2, PSMD1, ALG1L1P, GRB2, PLEKHA1, SYDE1, ZFP14, KLK14, UPF2, AQP5, SYNGR2, EPHA7, SETD9, DEFB132, SEMA3E, ZNF433, ITGA9, PHLDA2, SERPINF2, RGS19, PTPRU, NETO2,
DEXI, IL32, TMEM38A, NME5, IGDCC4, FAM182B, MARCHF5, ATF6B, SCRN2, ZNF70, CDK10, SNX16, NAIP, MRPL52, TNFRSF10C, KLK11, SUPT4H1, KIAA0513, LINC02907, SREK1, SLIT3, HP1BP3, FBP2, F5H5A5, ZBTB21,
DNAJC4, TTC39A, FAM47C, CCDC71, MTO1, H4C7, TRAF3IP2, SERF2, DUOX2, WDR76, FMO4, PAN3, UGCG, THOC3, TBX5, SYT6, COPG1, ATP1B4, GALE, ZNF791, DAB2IP, FZD6, TTC14, ADGRF1, GID8,
ZNF585A, RAB4BP, CDYL2, TRIM74, UBXN2A, CPQ, PPP5C, ACSM1, PSMD12, TBL2, SLC7A8, VPS37D, SLMAP, ZNF497, MEAF6, ANHX, SGSH, STK17B, MYOD1, DHRS12, PIP5K1B, PPFIBP1, RGS12, PPP1R27, EIF1B,
SV2A, EEIG1, SOCS7, MYRFL, B9A019, CENPV, RAC2, YIPF2, CPS1, CD47, BAZ2B, KCNJ10, SLC49A3, UACA, EPHA4, ZNF66, BCR, NRAP, LTF, ARMCX6, LMBRD2, FAM153CP, ARRB2, LYZL2, MYRIP,
WNK4, SFRP4, CAMSAP1, CALCR, SAMD11, PELP1, SKIC3, PP13004, PDZRN3, ZNF483, DCLK1, PLEKHF2, ZNF488, MUC6, SLC4A9, SCP2D1-AS1, NHERF2, CCDC80, CDIPT, CEP43, UBE2S, ZNG1A, TNPO3, MTDH, SNCG,
THUMPD3, HNMT, MAGI2, UBE2QL1, CCT8L2, TIPARP, ARAP1, SSX2, ABHD14A-ACY1, IPO11, CHID1, ZBTB8A, UTP11, GSTT1, BTG2, NIBAN3, CPAP, GPBP1, AKR7A2, IL11RA, PCED1A, NCOA4, HS3ST3A1, HTR6, IRAG2,
CTXN1, DNM1L, VPS35, HMGCS2, ARID2, ZNF765, ABCG5, AVL9, ZNF334, SERP2, LCMT2, MOB3B, DMBT1, PTGES3, MAN2C1, WFIKKN1, KCTD15, H4C2, MYF6, GRIPAP1, MCM7, VDAC3, GNAS, TRIM26, FBP1,
PCCA, ANP32D, ZNF318, FGF4, CECR2, TUBB6, MRRF, ANKRD31, KIF1A, CYTIP, DERL3, AP1S1, POLA2, HUWE1, SLC38A11, SESN3, BICC1, FAM153A, FDCSP, PDZD8, PLP1, HSD17B4, ANKRD27, PARVB, RPL23,
KIF27, SPTA1, GIPR, RIOK2, MAPK8IP1, TRPM6, U2SURP, FBXL7, IQCB1, MTMR14, SDF2, MINPP1, PYGO2, SEPTIN14, TGFBR1, UPK2, RHOBTB2, ZNF382, LTB4R2, PHLPP1, CIAO2B, MPPE1, DGUOK, APBB3, AL137798,
VAT1L, CHRM3, EXO5, YP010, PCNP, PDE11A, PNCK, PTPRT, HIVEP1, GGT7, ARHGAP22, GGN, RXRG, CYB5B, TMEM219, EXOSC6, AKAP10, AK7, ACSF3, NIN, TCN2, WDSUB1, VWA5A, WSCD2, PPA1,
RAB33B, TSLIG3C, ASB11, TMEM205, LIME1, CHRAC1, AL592170, TMIE, CEBPZ, MKI67, CCL4L1, CEBPB, TESMIN, CMA1, ALDH1L1, KIAA0319, CHODL, INSR, PAEP, DCC, TET2, SMIM29, KRTAP21-3, ABCF2, RCSD1,
KBTBD3, RPS10, NARS1, VTCN1, LRGUK, ZNF428, RELCH, FAM13C, ADPRM, DNAJC1, ENKD1, TXLNB, VXN, DBT, POLR3D, PLXND1, PPP1R3D, TTK, CALCRL, PRPF31, NADK, ECSIT, COA3, RPL13, ZMYND19,
LOC100128374, KHNYN, OTP, BDH2, SLC2A5, ASTE1, TSLIG1, RALYL, SIX4, AJUBA, CBX6, LINC01548, MCM3, AKAP8, SHLD1, STEAP4, LRRC75A, BRPF3, PRR7, GALC, BRSK2, ANKRD23, ITGAM, LYNX1, PLXNB3,
NPTXR, MARK2, PCDH8, MIPOL1, ZNF32, PFN1, LDLRAD3, ROBO3, PHGDH, H2AC12, THOC5, COQ7, ZC3H8, PAQR8, ADO, PYGL, DYRK4, MMAB, SHKBP1, HNRNPA1, HKDC1, CRACD, PRR33, SAMTOR, VPS26C,
AIFM2, CDON, DNAI4, LRRC17, RARB, RIIAD1, DSG3, PRR25, CLDN10, CLEC2D, WNT5B, PRUNE2, ITPKC, HACD4, RPGR, SEPTIN3, ADAMTSL5, SF3B4, TCHH, TPM3, PM20D2, GPATCH1, PGAP4, EBAG9, GPR52,
SWT1, MFAP4, GTF2F1, EVC, ANAPC10, RRBP1, GMDS, INSYN2B, CAP1, MGST1, ARHGEF18, RAB6B, FAM110A, OR51Q1, PTGIR, MISP, UBL7, CRCP, DNAAF6, CDKN1B, ZC3H12C, ZNF19, H4C13, ADCK5, TRPC4,
MIER1, RAB4B, CD274, DSC3, SLC33A2, TSLIG3B, SNF8, AMIGO3, ZNF287, TRPV2, PLEKHN1, RPS28, COL19A1, PRELID3B, BBX, RAB27A, GIMAP4, LANCL3, MAP2K3, BSPRY, CORO6, NOBOX, RERE, ANAPC13, PDK2,
PCMTD2, MRPS12, CLP1, MRPS24, KCNJ5, ZNF426, LRP2, SYT10, B3GALNT2, RAD54L2, APEH, AHDC1, MMP19, MYLIP, ZFP41, TMEM26, FAM111B, CDC45, FCHO1, HBS1L, YWHAH, WARS1, USP16, LEPROT, BTBD19,
RPIA, PTDSS1, PLPPR4, PGAP2, RAB19, SKP2, SMCO2, C3orf38, HBZ, IGSF9, ZNF709, C1orf87, SLC7A10, LINGO3, AGPAT2, PPM1D, LRRK2, CYP4V2, PIWIL1, JMJD7, HOXA11, DHX9, TEAD1, IRS1, IK,
RBM42, ADGRL4, TPRN, CYP4F2, NPAS2, ORAI3, NAA15, ACADSB, KIAA1217, ATF5, SLC9A6, HOXD13, BIVM, BBOF1, RELT, ATP1B1, ST6GALNAC4, BCL2L12, CMC4, TMCC2, MPND, TIMM10B, ILKAP, TOP6BL, SNCA,
CCDC28A, SDHA, SLC16A10, MTHFD1L, IMP3, BEND5, GANAB, ZNF319, PCGF1, INO80E, NGFR, MON1B, CAST, DOHH, EIF3CL, ZNF766, MED29, RFXAP, ZNF300, AURKC, AKR1C4, IQGAP1, TSSC4, MRPS11, MCIDAS,
LMTK3, CTIF, CCL17, UQCRB, TFCP2, JSRP1, ZNF620, PHF10, C19orf38, WEE1, G2E3, UBAP1, IPMK, C1orf21, KTI12, CDK14, TMEM42, ATP8B3, DESI1, OR51C1, AQR, UTP3, BHLHA9, CRISP3, PPP2R3C,
CYP1A1, COL28A1, LRIT2, DIDO1, CCND2, CHSY3, ANKRD22, SLC10A3, MYH10, YWHAZ, PALM2AKAP2, TIRAP, NUP54, IFT80, ARNT2, FOXC1, TRIM56, DRC2, CLN8, ZBTB7B, XDH, TCAIM, CNST, MVB12A, IFT56,
PSMD7, BMPR2, MTERF1, MC5R, DNAAF2, DSCAML1, KCNC2, STEAP1, IL17RA, PLOD1, USP2, KDM6A, ZNF365, DSCR4, GPATCH8, MIR9-1HG, SLC9A7, H2AZ1, MAD2L1, DYNLT2, MTFR2, UBL3, ZNF764, TYMSOS, BPGM,
NOTO, PLXNB2, PRRX1, SORCS2, CST1, TUT1, CCN1, BTBD2, DTYMK, TMSB4Y, ZBTB34, ZNF474, MTA1, SYT7, NXT2, MSMO1, MTG2, RBP1, NEUROG3, EMC2, ARHGAP11A, AMH, SLC17A5, CACNA1S, PIGG,
DBP, MANF, OXER1, TEX26, DHRS7C, GNL1, SATB2, SPART, BRINP1, RNF103, DDX52, PGAP3, DDX23, ZNF567, MARS1, APOBEC3A, PLEKHH2, UQCR11, TUBA8, RFPL4A, PLS1, PPP2R2C, INPP4A, UBE2B, SLC25A53,
NHLH1, ALDH18A1, DNM2, CCDC154, PRDX3, RASSF2, MAF1, TDRKH, C1D, RDX, BARD1, SUCO, CD83, INTS2, B3GALT6, ZNF205, ZNF703, MMP2, RB1, PPP1CA, NLK, CD300LD-AS1, TST, ABHD15, PKMYT1,
TRIM67, FNDC11, REX1BD, HSD17B13, OSBP, DCUN1D5, PIANP, PCBP3, PYURF, APOA2, ATP6V1B1, H3C2, RPS27L, MRM3, CSTF1, GPR180, TASL, REV3L, NDUFC2, TESK2, HGFAC, EZH1, TNS2, UBE2D4, UEVLD,
TUBB, HIGD1B, RGS4, A4GALT, TGM6, RAB3D, LCK, NCK1, CLDN12, TAF6L, RASGRP3, HPS5, IL1RN, RTP2, HOXC11, XPC, HOXB6, SYCE2, AMT, LAMP5, CTF1, MRPL40, NAF1, SSH1, SNX27,
H2AP, CETN3, AURKA, TCP11L2, CCL2, REM1, CINP, TMCO6, NFU1, ZFYVE9, SF3B3, PC, CDY1B, LPAR5, TOR2A, RNF138, LMNTD1, ADAR, SMAD2, SULF2, DCST2, METRNL, ROM1, PRKRIP1, FANCB,
PDE4DIP, PREP, IL4I1, NPR2, LRRC57, ITM2C, TMEM178A, ZDHHC2, KCNRG, POLD2, LYPD3, DRG1, PLEKHG6, COQ10B, GUSB, DUXB, CDK4, TMEM138, NPM2, KRT10-AS1, IFT57, SLC12A1, KIAA1671, ZG16, ZCCHC12,
KAT8, NOS1, GPRC5C, RAB3GAP1, SRM, RGS1, DMP1, PLK2, BRINP3, SRSF4, CGGBP1, GJB1, AFDN, CASTOR2, ARHGDIG, SNX14, TMEM132A, TMOD3, CNR2, TUBG2, HAS2, EIF4E2, RAD51, DRC8, KIF5A,
COMMD9, MBD2, DOCK2, C2orf68, KXD1, SLC35A2, ZNF124, BEX5, IMMP2L, TUBAL3, TSTD2, KCTD19, ACTL8, CCDC180, ACSS1, ZNF101, TSPAN32, FAM86B2, CBLL2, AKT3, DIRAS2, FAM151B, TRAPPC4, TFAP2A, GRINA,
H1-7, MAPK7, MRNIP, CRMP1, ANKRD20A2P, MSL2, SNX7, TLCD1, MND1, GPR183, LDOC1, ZNF157, EFS, FIGN, RCC1L, TMPPE, BST2, PPBP, ADGRF3, TTC28, CEP15, ERP29, RFT1, MT-ND4L, MRPL18,
ANKRD53, ANO6, SSBP3, SERPINI2, SCLT1, TERB2, PSMC3IP, C4orf33, BLZF1, RILPL1, PIBF1, SLCO2B1, FAAP100, ZNF676, NCF2, LINC01549, ZSWIM8, CPNE6, DPCD, PPA2, PGAM4, GPR87, RFESD, TM4SF18, BIRC6
